NTRK2
Homo sapiens, Harmonizome dataset KEA Substrates of Kinases

neurotrophic tyrosine kinase, receptor, type 2. This gene encodes a member of the neurotrophic tyrosine receptor kinase (NTRK) family. This kinase is a membrane-bound receptor that, upon neurotrophin binding, phosphorylates itself and members of the MAPK pathway. Signalling through this kinase leads to cell differentiation. Mutations in this gene have been associated with obesity and mood disorders. Alternative splicing results in multiple transcript variants. [provided by RefSeq, May 2014] (NCBI Entrez Gene Database, 4915)

Link: http://www.ncbi.nlm.nih.gov/gene/4915
Set type: kinase
Association: substrate-kinase associations from low-throughput or high-throughput phosphoproteomics data
Measurement: association by data aggregation

Genes (13):
- TRAF6 (TNF receptor associated factor 6)
- NTF4 (neurotrophin 4)
- FRS3 (fibroblast growth factor receptor substrate 3)
- KCNA3 (potassium voltage-gated channel subfamily A member 3)
- RASGRF1 (Ras protein specific guanine nucleotide releasing factor 1)
- IRS2 (insulin receptor substrate 2)
- SHC2 (SHC adaptor protein 2)
- SHC3 (SHC adaptor protein 3)
- TIAM1 (TIAM Rac1 associated GEF 1)
- FYN (FYN proto-oncogene, Src family tyrosine kinase)
- PLCG1 (phospholipase C gamma 1)
- NTRK2 (neurotrophic receptor tyrosine kinase 2)
- IRS1 (insulin receptor substrate 1)
